Organism: Homo sapiens
Source: Harmonizome

## pancreatic ribonuclease activity
Catalysis of the endonucleolytic cleavage of RNA to 3'-phosphomononucleotides and 3'-phosphooligonucleotides ending in C-P or U-P with 2',3'-cyclic phosphate intermediates. (Gene Ontology, GO_0004522)
Genes: RNASE1, RNASE2, RNASE4, RNASE8

## sphingomyelin phosphodiesterase d activity
Catalysis of the reaction: H(2)O + sphingomyelin = ceramide 1-phosphate + choline + H(+). (Gene Ontology, GO_0050290)
Genes: SMPD4

## interleukin-9 binding
Interacting selectively and non-covalently with interleukin-9. (Gene Ontology, GO_0019983)
Genes: IL9R

## creatine:sodium symporter activity
Catalysis of the transfer of a solute or solutes from one side of a membrane to the other according to the reaction: creatine(out) + Na+(out) = creatine(in) + Na+(in). (Gene Ontology, GO_0005309)
Genes: SLC6A8

## bombesin receptor activity
Combining with bombesin to initiate a change in cell activity. (Gene Ontology, GO_0004946)
Genes: BRS3, GRPR, NMBR

## glutamine-phenylpyruvate transaminase activity
Catalysis of the reaction: keto-phenylpyruvate + L-glutamine = 2-oxoglutaramate + L-phenylalanine. (Gene Ontology, GO_0047316)
Genes: KYAT1

## glycine-trna ligase activity
Catalysis of the reaction: ATP + glycine + tRNA(Gly) = AMP + diphosphate + glycyl-tRNA(Gly). (Gene Ontology, GO_0004820)
Genes: GARS1

## gdp-d-glucose phosphorylase activity
Catalysis of the reaction: GDP-D-glucose + phosphate = D-glucose-1-P + GDP. (Gene Ontology, GO_0080048)
Genes: GDPGP1

## peptide yy receptor activity
Combining with gut peptide YY to initiate a change in cell activity. (Gene Ontology, GO_0001601)
Genes: NPY1R, NPY2R, NPY5R

## guanylyltransferase activity
Catalysis of the transfer of a guanylyl group to an acceptor. (Gene Ontology, GO_0070568)
Genes: FPGT, GMPPB, RNGTT, THG1L, USP14

## nodal binding
Interacting selectively and non-covalently with a nodal protein, a member of the transforming growth factor-beta superfamily. (Gene Ontology, GO_0038100)
Genes: ACVR1C, CFC1

## 5s rdna binding
Interacting selectively and non-covalently with the 5S rDNA sequence encoding ribosomal 5S rRNA, which is individually transcribed by RNA polymerase III, rather than by RNA polymerase I, in species where it exists. (Gene Ontology, GO_0080084)
Genes: MAF1, MTOR, RPTOR

## methionine adenosyltransferase regulator activity
Modulates the activity of methionine adenosyltransferase. (Gene Ontology, GO_0048270)
Genes: MAT2B

## phosphopantothenoylcysteine decarboxylase activity
Catalysis of the reaction: N-[(R)-4-phosphonatopantothenoyl]-L-cysteinate + H(+) = CO(2) + pantetheine 4'-phosphate. (Gene Ontology, GO_0004633)
Genes: PPCDC

## holo-[acyl-carrier-protein] synthase activity
Catalysis of the reaction: CoA + substrate-serine = adenosine 3',5'-bisphosphate + substrate-serine-4'-phosphopantetheine. The transfer of the 4'-phosphopantetheine (Ppant) co-factor from coenzyme A to the hydroxyl side chain of the serine residue of acyl- or peptidyl-carrier protein (ACP or PCP) to convert them from the apo to the holo form. (Gene Ontology, GO_0008897)
Genes: AASDHPPT

## protein channel activity
Catalysis of energy-independent facilitated diffusion, mediated by passage of proteins through a transmembrane aqueous pore or channel. (Gene Ontology, GO_0015266)
Genes: MCL1, TIMM22

## beta-n-acetylglucosaminidase activity
Catalysis of the hydrolysis of terminal non-reducing N-acetyl-D-glucosamine residues in N-acetyl-beta-D-glucosaminides. (Gene Ontology, GO_0016231)
Genes: OGA

## radical sam enzyme activity
Catalysis of a reaction in which S-adenosyl-L-methionine (SAM) undergoes reductive cleavage to serve as a source of the 5'-deoxyadenosyl radical. (Gene Ontology, GO_0070283)
Genes: LIAS

## apolipoprotein receptor binding
Interacting selectively and non-covalently with an apolipoprotein receptor. (Gene Ontology, GO_0034190)
Genes: ABCA12, APOA1, APOA2, CDC42, NR1H2, PCSK9

## cxcr5 chemokine receptor binding
Interacting selectively and non-covalently with a CXCR5 chemokine receptor. (Gene Ontology, GO_0031724)
Genes: CXCL13

## erbb-3 class receptor binding
Interacting selectively and non-covalently with the protein-tyrosine kinase receptor ErbB-3/HER3. (Gene Ontology, GO_0043125)
Genes: CDK5, ERBB2, PIK3R1

## selenide, water dikinase activity
Catalysis of the reaction: ATP + H(2)O + hydrogen selenide = AMP + 3 H(+) + phosphate + selenophosphorate. (Gene Ontology, GO_0004756)
Genes: SEPHS1, SEPHS2

## peptide-methionine (r)-s-oxide reductase activity
Catalysis of the reaction: peptide-L-methionine + H(2)O + thioredoxin disulfide = peptide-L-methionine (R)-S-oxide + thioredoxin. Can act on oxidized methionine in peptide linkage with specificity for the R enantiomer. Thioredoxin disulfide is the oxidized form of thioredoxin. (Gene Ontology, GO_0033743)
Genes: MSRB1, MSRB2, MSRB3, TXN2

## lipid antigen binding
Interacting selectively and non-covalently with a lipid antigen. (Gene Ontology, GO_0030882)
Genes: CD1A, CD1B, CD1C, CD1D, CD1E

## glyoxylate reductase (nadp) activity
Catalysis of the reaction: glycolate + NADP+ = glyoxylate + NADPH + H+. (Gene Ontology, GO_0030267)
Genes: GRHPR

## xtp diphosphatase activity
Catalysis of the reaction: XTP + H2O = xanthosine 5'-phosphate + diphosphate. (Gene Ontology, GO_0036222)
Genes: ITPA

## 1-alkenylglycerophosphoethanolamine o-acyltransferase activity
Catalysis of the reaction: 1-alkenylglycerophosphoethanolamine + acyl-CoA = 1-alkenyl-2-acyl-glycerophosphoethanolamine + CoA. (Gene Ontology, GO_0047166)
Genes: LPCAT4

## chondroitin sulfate binding
Interacting selectively and non-covalently with chondroitin sulfate, a glycosaminoglycan made up of two alternating monosaccharides: D-glucuronic acid (GlcA) and N-acetyl-D-galactosamine (GalNAc). (Gene Ontology, GO_0035374)
Genes: ADGRE2, AGRN, DPYSL3

## n-succinyltransferase activity
Catalysis of the transfer of a succinyl group to a nitrogen atom on the acceptor molecule. (Gene Ontology, GO_0016749)
Genes: ALAS1, ALAS2

## ufm1 hydrolase activity
Catalysis of the hydrolysis of UFM1, a small ubiquitin-related modifier, from previously modified substrates. (Gene Ontology, GO_0071567)
Genes: UFSP1, UFSP2


Collection: GO Molecular Function Annotations 2015
